Organism: Homo sapiens
Source: Enrichr library Virus-Host PPI P-HIPSTer 2020
Set type: human proteins that interact, or are predicted to interact, with a virus or viral protein
Resource: http://phipster.org/

Genes (20):
ATM, BRCA1, CD8A, ELAVL1, FN1, GRB2, LILRB1, NPM1, PFAS, SFN, SRC, STAT1, STAT3, VCAM1, YWHAB, YWHAE, YWHAG, YWHAH, YWHAQ, YWHAZ

Gene set: Vaccinia virus hypothetical protein (gene: C10L)
